Organism: Homo sapiens
Source: Enrichr library Rare Diseases GeneRIF Gene Lists
Set type: genes associated with a disease
Resource: https://www.ncbi.nlm.nih.gov/gene/about-generif

Genes (143):
AGER, AHNAK, AKT1, ALMS1, ANKRD1, ANO5, ANXA1, ANXA2, ANXA5, AQP1, AQP4, ATP2A1, ATP2A2, B4GAT1, BCL2, CAMK2A, CAPN14, CAPN3, CASQ1, CAV3, CD274, CDKN2A, CFL2, CFLAR, CHKB,
CMYA5, COL6A1, COL6A2, COL6A3, CRPPA, CTBP1, DAG1, DBNDD1, DES, DMD, DNAJB6, DOK7, DTNA, DTNBP1, DYSF, EGF, EMD, ENO3, FBXO40, FKRP, FKTN, FLNC, FRZB, GAA, GFPT1,
GJA1, GJC1, GJD4, GMPPA, GMPPB, GNE, HCN4, HDAC6, HNRNPA1, HNRNPA2B1, HNRNPDL, IL4, IL6, INPP5K, IQGAP1, ITGB1, KTN1, LAMA2, LAMP2, LARGE1, LDB3, LIMS2, LMNA, MTOR, MUL1,
MYOD1, MYOF, MYOM2, MYOM3, MYOT, MYOZ1, MYOZ2, MYOZ3, NEURL2, NFKB1, NOS3, NOTCH1, NPLOC4, OBSL1, PABPN1, PARVB, PIAS4, PLEC, POGLUT1, POMGNT1, POMK, POMT1, POMT2, POPDC1, POPDC2,
POPDC3, PPARGC1A, PYGM, RAB27A, RAN, RELA, RIPOR2, RXYLT1, SELENON, SGCA, SGCB, SGCD, SGCE, SGCG, SGCZ, SIMC1, SPATA18, SSPN, SVIL, SYNC, SYNM, SYTL2, SYVN1, TCAP, THBS1,
TNF, TNPO3, TOR1AIP1, TP53, TRAPPC11, TRIM11, TRIM13, TRIM17, TRIM2, TRIM3, TRIM32, TRIM71, TRIM72, TTN, UFD1, VCL, VCP, WWP1

Set: Limb-girdle muscular dystrophy
